Curated Gene Ontology annotations of one organism
Evidence codes: EXP inferred from experiment; IDA direct assay; IMP mutant phenotype; IPI physical interaction; ISS sequence or structural similarity

15-cis-phytoene synthase activity (molecular function, GO:0046905)
- Pa_1_15240 (Bifunctional lycopene cyclase/phytoene synthase): enables, ISS

DNA nuclease activity (molecular function, GO:0004536)
- SPOK2 (Meiotic driver SPOK2): enables, ISS

cellulose 1,4-beta-cellobiosidase activity (molecular function, GO:0016162)
- CEL6C (1,4-beta-D-glucan cellobiohydrolase CEL6C): enables, EXP PMID:23645193
- CEL6A (1,4-beta-D-glucan cellobiohydrolase CEL6A): enables, EXP PMID:23645193
- CEL6B (1,4-beta-D-glucan cellobiohydrolase CEL6B): enables, EXP PMID:23645193

cytochrome-c oxidase activity (molecular function, GO:0004129)
- COI (Cytochrome c oxidase subunit 1): enables, ISS
- COIII (Cytochrome c oxidase subunit 3): enables, ISS
- COII (Cytochrome c oxidase subunit 2): enables, ISS

identical protein binding (molecular function, GO:0042802)
- het-S (Heterokaryon incompatibility protein S): enables, IPI with UniProtKB:B2ACC7 PMID:23300377

kinase activity (molecular function, GO:0016301)
- SPOK2: enables, ISS

lycopene beta cyclase activity (molecular function, GO:0045436)
- Pa_1_15240: enables, ISS

mannan endo-1,4-beta-mannosidase activity (molecular function, GO:0016985)
- Pa_6_490 (Mannan endo-1,4-beta-mannosidase A): enables, EXP PMID:21037302

nitroalkane oxidase activity (molecular function, GO:0052664)
- Pa_5_6340 (Nitroalkane oxidase): enables, EXP PMID:20481475

signal peptidase activity (molecular function, GO:0009003)
- SEC11 (Signal peptidase complex catalytic subunit SEC11): enables, ISS

wide pore channel activity (molecular function, GO:0022829)
- het-Q1 (Gasdermin-like protein het-Q1): enables, IDA (part of programmed cell death) PMID:35135876

cytoplasm (cellular component, GO:0005737)
- SPOK2: located in, IDA PMID:24830502

endoplasmic reticulum membrane (cellular component, GO:0005789)
- SEC11: located in, ISS

extracellular region (cellular component, GO:0005576)
- LPMO9E (AA9 family lytic polysaccharide monooxygenase E): located in, EXP PMID:29259205
- Pa_6_490: located in, ISS

mitochondrial inner membrane (cellular component, GO:0005743)
- COI: located in, ISS
- COB (Cytochrome b): located in, ISS
- COIII: located in, ISS
- COII: located in, ISS

nucleus (cellular component, GO:0005634)
- SPOK2: located in, IDA PMID:24830502

plasma membrane (cellular component, GO:0005886)
- het-Q1: located in, ISS

vacuolar membrane (cellular component, GO:0005774)
- Pa_2_3840 (Vacuolar membrane protease): located in, ISS

meiotic drive (biological process, GO:0110134)
- SPOK2: involved in, IDA PMID:31347500; involved in, IMP PMID:24830502

Organism: Podospora anserina S mat+
